sperm head-tail coupling apparatus
Macaca mulatta, Gene Ontology annotations

A centrosome-based structure consisting of two cylindrical microtubule-based centrioles and associated components which anchors the flagellum to the sperm head.

Identifier: GO:0120212
Synonyms: head-tail coupling apparatus
Parent terms: is a cellular anatomical structure
Aspect: cellular component
Evidence codes: IBA biological aspect of ancestor; IEA electronic annotation

Genes annotated directly (6):
- CCDC159 (coiled-coil domain containing 159): is active in, IEA
- CEP112 (centrosomal protein 112): is active in, IEA
- CNTLN (centlein): is active in, IEA
- PMFBP1 (polyamine modulated factor 1 binding protein 1): is active in, IBA | located in, IEA
- SPATA6 (spermatogenesis associated 6): located in, IEA | is active in, IBA
- SPATC1L (spermatogenesis and centriole associated 1 like): is active in, IBA | located in, IEA

Genes annotated directly: located in, IEA (14):
AKAP4 CAPZB CCDC146 CCDC34 CCDC42 CEP128 CFAP221 DNAJB13 FSIP2 PRKAR1A SEPTIN12 SPATA6L SUN5 TEKT2
